vacuolar proton-transporting V-type ATPase, V1 domain
Candida albicans SC5314, Gene Ontology annotations

The V1 domain of a proton-transporting V-type ATPase found in the vacuolar membrane.

Identifier: GO:0000221
Synonyms: vacuolar hydrogen ion-transporting ATPase V1 domain
Parent terms: is a proton-transporting V-type ATPase, V1 domain; part of vacuolar proton-transporting V-type ATPase complex
Aspect: cellular component
Evidence codes: IBA biological aspect of ancestor; IEA electronic annotation

Genes annotated directly (4):
- VMA10 (H(+)-transporting V1 sector ATPase subunit G): part of, IBA
- VMA13 (H(+)-transporting V1 sector ATPase subunit H): part of, IEA; IBA
- VMA2 (H(+)-transporting V1 sector ATPase subunit B): part of, IBA
- VMA5 (H(+)-transporting V1 sector ATPase subunit C): part of, IBA
